# U2-type precatalytic spliceosome

Organism: Mus musculus
Source: miEAA, miRPathDB GO Cellular component mature

microRNAs (2):
mmu-miR-686, mmu-miR-3572-3p
